Gene list: Ganglioside GD2 (d18:1/12:0)
Species: Homo sapiens
Database: Harmonizome dataset HMDB Metabolites of Enzymes
Link: http://www.hmdb.ca/metabolites/HMDB04923
Set type: metabolite
Association: protein-metabolite associations by manual literature curation
Measurement: association by literature curation

Genes (39):
PIGL, CD1D, PIGB, CD1C, PIGT, PIGG, PLEKHA8P1, CD1B, GPAA1, PIGW, PIGY, PLEKHA8, PIGM, PIGO, NPC2, CPTP, CD1E, GBA2, PIGN, PIGK, PIGV, B3GALT5, PIGU, PIGS, CD1A,
PIGP, B3GNT5, PIGH, LBP, PIGX, PIGA, PIGQ, GBGT1, GLTP, PIGC, GLTPD2, GM2A, PIGZ, PIGF
